esophageal atresia
Homo sapiens, Harmonizome dataset DISEASES Text-mining Gene-Disease Association Evidence Scores

Set type: disease
Association: gene-disease associations from automated text-mining of biomedical literature
Measurement: association by text-mining

Genes (91):
TEF MTG2 EFTUD2 SHH FGF10 MTHFSD TADA2A SPATA17 HOXA3 CHD7 HOXC4 HOXD3 TBX4 IGLV1-51 NOG HOXB3 PARP10 SOX2 GLI3 GLI2 FOXF1 TBX2 ATP12A ATP4A TCOF1
HOXA5 MYCN FGF7 NKX2-1 SKIL DERA FGF1 REXO1L1P GPR35 HOXD13 GLI1 PCSK5 FOXL1 HOXB5 ZIC3 CAMK2A LHX4 FGFR2 IHH BMP4 AFP LHX3 FGF19 AATF POU1F1
SUMF1 AKR7A2 TBX1 DFFB WDFY2 SOX3 DHH BMPR2 CHST14 PLEC PTCH1 HESX1 BCKDHB MKKS BMP7 IGLV3-9 CYS1 GAL LPP SLC25A13 PROP1 SHOX FOXC2 TRPV6 ENO2
MAP1B TXNL4B EFNB2 KCNAB2 BMP2 FOXA2 HSPB7 TNFRSF14 CYLD CAPN10 CLEC3A SLC6A7 CLEC2B COL3A1 FGF8 TAC1
